Set: atrophy/degeneration affecting the central nervous system
Species: Homo sapiens
Database: Harmonizome dataset GWASdb SNP-Phenotype Associations
Link: http://jjwanglab.org/gwasdb/gwasdb2/gwasdb2/go_trait/HP:0007367
Set type: phenotype
Association: gene-phenotype associations by manual GWAS curation
Measurement: genetic association by data aggregation from genome-wide association and other genetic association studies

Genes (617):
UNC13A C9orf72 KCNG2 SUSD2 KRT18P55 PARVA APBB2 KIFAP3 MOB3B TIAM1 ST3GAL3 KIAA0040 ANKRD29 CENPV SARM1 KCNC1 KIAA0513 ARAP2 STK36 NRXN1 SUN3 LAMA3 SCN8A ARHGEF2 C7orf57
TRIM27 IFRD1 CNTNAP2 ITPR2 SELL ATXN1 FMN2 NXPH1 DAB1 IFT74 CNOT2 PTPRF KDM4A ZFP64 NRXN3 SUSD1 PHC1 SHROOM3 FAM149A CPNE4 PCSK5 SLC71A2 CNTN4 THSD7A DISC1
MORN2 SLC39A11 NT5C1A ANKS1B CSGALNACT1 SPAM1 LIPC FHDC1 OPRD1 LOC100652824 CHAMP1 IFI44L CEP44 TAFA5 CREB1 PKD1L1 DDX31 ABTB3 SLC25A26 SRGAP3 TMEM132C PCSK6 ELAVL2 CRHBP PAK4
TAFA4 GRIN2B MGLL TACC2 TLR10 PIGL CDC42BPA FARP1 ALLC GPC6 DNM1L SOX5 FAM194C LRPPRC CD1E ARSG PDE4B SLC8A2 PTPRN2 SAMD3 LOC100652894 SUGCT CDH13 MIS18A UPF2
DCHS1 TCEA1 ABAT DEPDC5 HABP2 KLHL29 CYRIA RNF14 MED17 RBFOX1 ERC1 IQGAP2 OSBP2 OPCML AGBL4 CABIN1 SH3TC2 MAN2A1 POF1B SLCO4A1 NRF1 ZBTB38 KCNQ1 NKRF SPON1
TMEM132D LOC728392 MAP3K20 GRK3 NAMPT FBXO8 ROBO3 PAX7 RBMS2 DSCAM GRIK2 TEK ZNF385B AGAP1 TLR1 ERICH5 MGAM FAM13B STX17 EXO1 MPZL1 TMEM91 GNG7 ATP2C2 SGMS1
CNTN5 HCG26 MAOB GMDS PCNX1 LTBP2 TRPM1 ZDHHC23 TRMT2B C2CD2 SUSD3 REPS2 ZNF382 IGBP1 SYTL4 RORA IL1RAPL2 RAB3C CDKAL1 CHCHD3 NLGN4X DMD RAB9A GLRA2 KLHL4
BARD1 TMTC2 FGF1 TUBB CCL25 LOC400958 ACOT9 CAPN9 NELL1 KCTD8 HS3ST4 ZNF185 VCAN IQCJ CADM2 GRIA3 NRK FER CREB5 SSTR5 CALN1 SLC35F3 FHOD3 NSMAF TNPO3
CAPN13 ATP6V0D2 ZNF839 FRMPD4 EPCIP NAALADL2 CTNND2 LOC100533997 SSBP3 ASPH SLC2A13 KALRN KLF8 TGOLN2 BEX5 PDLIM5 GLI2 PRPS2 THTPA APOO RNGTT ADARB2 NHSL1 AKAP7 LINGO2
ATXN7L1 TBL1X OR8G5 ZNF271P ZNF414 GDPD2 ALAS2 EYA1 PASD1 PLGRKT MAPK1 FGF13 ALK ACYP2 FAM13A FGF12 GNAT2 COL14A1 WDFY3 STAC PLXNA2 DIAPH2 RTN4R SNRPD3 PRKX
CCDC3 SLIT3 NKAIN2 TULP4 GLT8D2 TTC29 WWP2 MACROD2 IQGAP1 SHROOM4 AKAP12 IGSF1 LRP1B MYH11 LGSN ARHGAP8 PCDHGB4 SGPP2 PCDHGA11 ERG UNC13C TP63 LRRFIP1 CENPF JARID2
ERGIC1 ZNF423 LURAP1L GUCY2EP ROBO2 OR1E2 ANXA5 LARGE1 GLS2 EFHC2 DHRS3 TMEM200A LRIG1 IL1A KSR2 SLC9A8 ZMAT1 OGT GABRA3 ZSCAN30 NALCN INSR APP OPRM1 MAGEA11
ADAMTS14 GABBR2 BBS9 CAST SORBS2 PCDH15 FAM133A PRKN DPYD STARD8 PPP1R16B BCL6 TMPRSS13 CSMD1 KCNMA1 NALF1 CAPZA1 DPF3 PLCB1 PTCHD1-AS CACNA2D3 KLHL15 GRM7 SNTG2 GUCD1
SYTL3 LOC100128714 GXYLT2 MIR4500HG SEPTIN6 BNC2 LOC100506272 KDM5A KDM4B EVC2 TAFA1 BTBD16 RAPGEF5 CTNNA3 CACNA2D4 DTNA STAG2 ADCYAP1R1 CC2D2A HYCC1 IGFN1 SLC38A1 CXorf58 LOC100507662 SEZ6L
ABCA9 APOOL TBXT LOC285692 IL36B GRM3 GLIS3 MXRA5 NEO1 OSBPL1A TVP23C-CDRT4 NTRK3 KCNE1 RTF2 MYO1D KCNIP4 TVP23C INS-IGF2 MAP3K21 NKAP FREM3 ENDOD1 CAMK1D FRS2 CELF4
ZNF804B METTL24 C6orf58 FMN1 RBKS COQ8B PGCKA1 IPPK AWAT2 IL1RAPL1 ABCA13 CDH12 LAMP2 KCNMB1 TRIM2 IQCE SDK1 OLFM3 ADAMTS20 CLEC2A PREX1 MIDEAS CCSER1 MYO1F KL
COL7A1 PLEKHG6 PRKAG2 IRAK3 ANKS4B PTPRT ADH7 SGCZ PLA2G4E RAB40B TGIF1 SPAG16 HNF1B WWOX SEPTIN9 PARVB SH3KBP1 NEIL3 MAP3K15 CDK13 FHIT ZFPM2 ZHX2 NPLOC4 CREB3L2
PPP1R14C COBLL1 HECW1 ATP6V1E2 SNX29 PHF21A TANGO6 PPP1R12B SLC6A1 RAMP3 GAS6 COL4A6 GRIK4 AVEN GALNTL6 DCC MYO10 LOC100128554 RGS6 SYNJ2 MED16 PRKCA LINC00545 SRRM4 PRKCQ
SYNE3 MYO18B PALM2AKAP2 PXDNL RXRA ABCC4 KCNN3 TTC3 NPTXR LUZP2 UPB1 NCKAP5 MALRD1 TIPARP CD1A MTUS2 ADGRF5 INAVA ZNF652 ORC5 GRIP1 SORCS2 EDA UBR3 NAV2
SLC24A2 KIF13B MKLN1 PLA2G12B PTPRD ASIC2 GALNT17 CSRP1 AK8 BLK ARHGEF3 VSNL1 ACOXL LDLRAD4 TNMD JPH3 NUB1 COL28A1 RPS6KA6 FMR1NB LINC01121 SLC35C1 TRIM44 PALD1 LRGUK
HDAC4 CAPG CTIF SLC6A5 TNIK PIWIL4 TENM2 ADNP2 ANO1 GFRA1 VASH2 DAOA-AS1 SPATA22 KCNMB3 PBX1 COLEC12 RPL39 MDGA2 CCDC73 STAP1 CDH23 PPP2R2C DHX35 FNDC3A LOC100129636
KRT4 GRM8 ZDHHC13 ADCY2 HTR2A NAV3 PCDH19 RAPGEF4 MID1 RIMBP2 ENOSF1 SYN1 SHROOM2 COL27A1 ZBTB20 RAPGEF2 GALNT15 RNF17 DPH6 BABAM2 TMTC1 CEP104 PRLR GALNT2 ARHGEF37
TANC1 HMCN2 ADORA1 GPC4 GPR176 MRTFB FTO FNBP1 LASP1 COL4A2 COL19A1 DOCK8 CCDC162P DCUN1D2 ENTREP2 ERBB4 LOC100506023 GNA14 PRDM16 ZNF724 CIMIP2C MTHFD1L GRID2 CD99L2 MAST4
HLA-DOA CNTN6 SATL1 DTD1 SUN1 HDAC8 RPF2 OR2J3 WDFY2 ARNT2 SGSM1 UNQ6494 ATP1A4 RAP1GAP2 SPTLC3 TLE2 NEK2 TENM1 RNF126 DCLK1 NOL4L ERICH6B BANK1 RNF122 TLR8
PLEKHA7 CDH4 IQSEC2 PDZD2 SPATA16 SAMD5 FER1L6-AS1 RGS9BP NPR3 RBFOX3 PTCHD1 ATP2B3 AGBL1 PACRG ASPA PFKP PLXDC2
